genital disc development (GO:0035215)
Drosophila melanogaster, FlyEnrichr library GO Biological Process GeneRIF

Set type: genes linked to the term through PubMed papers that mention both

Genes (17):
awd, dac, Dg, dpp, dsx, Ggamma1, hyd, kirre, l(2)gd1, loco, lz, N, ph-d, ph-p, scaf, shf, sns
